GO term: regulation of primitive erythrocyte differentiation
Species: Rattus norvegicus
Database: Gene Ontology annotations
Description: Any process that modulates the rate, frequency, or extent of primitive erythrocyte differentiation. Primitive erythrocyte differentiation occurs as part of the process of primitive hemopoiesis.
Identifier: GO:0010725
Synonyms: regulation of primitive erythropoeisis; regulation of primitive RBC differentiation; regulation of primitive red blood cell differentiation
Parent terms: is a regulation of erythrocyte differentiation
Regulates: regulates primitive erythrocyte differentiation
Aspect: biological process
Evidence codes: ISO sequence orthology

Genes annotated directly (3):
- Gata1 (GATA binding protein 1): acts upstream of or within, ISO
- Gata2 (GATA binding protein 2): acts upstream of or within, ISO
- Kdm1a (lysine demethylase 1A): involved in, ISO
